subtelomeric heterochromatin formation
Homo sapiens, Gene Ontology annotations

The compaction of chromatin into heterochromatin at the subtelomeric region.

Identifier: GO:0031509
Synonyms: chromatin silencing at telomere; heterochromatic silencing at telomere; subtelomeric heterochromatin assembly; subtelomeric silencing; telomere chromatin silencing; Telomere Position Effect
Parent terms: is a constitutive heterochromatin formation
Aspect: biological process
Evidence codes: IBA biological aspect of ancestor; IDA direct assay; IEA electronic annotation; IGI genetic interaction; IMP mutant phenotype; ISS sequence or structural similarity; NAS non-traceable author statement

Genes annotated directly (10):
- ATRX (ATRX chromatin remodeler): involved in, IDA PMID:20651253; IMP PMID:26055325; ISS; IEA
- DAXX (death domain associated protein): involved in, IDA PMID:20651253
- DOT1L (DOT1 like histone lysine methyltransferase): involved in, IBA
- EZH1 (enhancer of zeste 1 polycomb repressive complex 2 subunit): involved in, ISS PMID:9214638
- EZH2 (enhancer of zeste 2 polycomb repressive complex 2 subunit): involved in, IGI with UniProtKB:P38827 PMID:9214638
- HAT1 (histone acetyltransferase 1): involved in, IEA
- RIF1 (replication timing regulatory factor 1): involved in, ISS; IEA
- SIRT1 (sirtuin 1): involved in, IBA
- SIRT2 (sirtuin 2): involved in, NAS PMID:11427894
- SIRT6 (sirtuin 6): involved in, IMP PMID:21847107
